CP8
Caenorhabditis elegans, WormBase anatomy annotations

Male specific interneuron, project into preanal ganglion

Identifier: WBbt:0004888
Parent terms: is a CP neuron

Genes expressed here (5):
- itr-1 (Inositol 1,4,5-trisphosphate receptor itr-1): uncertain, WBPaper00026608
- pdf-1 (Pigment dispersing factor homolog pdf-1): WBPaper00041718
- bnc-1 (Basonuclin zinc finger protein homolog): WBPaper00050590; WBPaper00051453
- tph-1 (Biopterin-dependent aromatic amino acid hydroxylase family profile domain-containing protein): WBPaper00060815
- egl-8 (1-phosphatidylinositol 4,5-bisphosphate phosphodiesterase;1-phosphatidylinositol 4,5-bisphosphate phosphodiesterase beta egl-8;Phosphoinositide phospholipase C): uncertain, WBPaper00026608
